Organism: Homo sapiens
Source: TransmiR v3, ChIP-seq

Level 1: binding at a predicted promoter (1):
- hsa-mir-12136

Level 2: binding at a promoter supported by high-throughput data (1):
- hsa-mir-4485

Transcription factor: MLLT10 (MLLT10 histone lysine methyltransferase DOT1L cofactor)
